Organism: Homo sapiens
Source: Enrichr library Rummagene kinases
Set type: gene sets mined from supplementary tables of open-access papers
Resource: https://rummagene.com/

Genes (99):
- MYO1B (myosin IB)
- ACAT2 (acetyl-CoA acetyltransferase 2)
- IPMK (inositol polyphosphate multikinase)
- GJA1 (gap junction protein alpha 1)
- RGS7 (regulator of G protein signaling 7)
- RARB (retinoic acid receptor beta)
- PSME3IP1 (proteasome activator subunit 3 interacting protein 1)
- NARF (nuclear prelamin A recognition factor)
- KLF9 (KLF transcription factor 9)
- ARRDC4 (arrestin domain containing 4)
- PCDHB3 (protocadherin beta 3)
- KLHL15 (kelch like family member 15)
- STK32A (serine/threonine kinase 32A)
- DHX57 (DExH-box helicase 57)
- MC4R (melanocortin 4 receptor)
- PLEKHA8P1 (pleckstrin homology domain containing A8 pseudogene 1)
- NPM2 (nucleophosmin/nucleoplasmin 2)
- POLR2J3 (RNA polymerase II subunit J3)
- TSNAX (translin associated factor X)
- WEE1 (WEE1 G2 checkpoint kinase)
- KRI1 (KRI1 homolog)
- BUB1 (BUB1 mitotic checkpoint serine/threonine kinase)
- ABCC12 (ATP binding cassette subfamily C member 12)
- FRMD6 (FERM domain containing 6)
- MAP3K2 (mitogen-activated protein kinase kinase kinase 2)
- NDE1 (nudE neurodevelopment protein 1)
- CCDC117 (coiled-coil domain containing 117)
- METAP1 (methionyl aminopeptidase 1)
- HSD11B1 (hydroxysteroid 11-beta dehydrogenase 1)
- STAU1 (staufen double-stranded RNA binding protein 1)
- CYP4X1 (cytochrome P450 family 4 subfamily X member 1)
- POLR2J2 (RNA polymerase II subunit J2)
- NMT1 (N-myristoyltransferase 1)
- NEK10 (NIMA related kinase 10)
- UBE2J2 (ubiquitin conjugating enzyme E2 J2)
- ARID4A (AT-rich interaction domain 4A)
- RBFOX1 (RNA binding fox-1 homolog 1)
- NUAK1 (NUAK family kinase 1)
- DTNA (dystrobrevin alpha)
- OTUD4 (OTU deubiquitinase 4)
- EVI5 (ecotropic viral integration site 5)
- POLR2J (RNA polymerase II subunit J)
- AGBL4 (AGBL carboxypeptidase 4)
- USP53 (ubiquitin specific peptidase 53)
- FOSB (FosB proto-oncogene, AP-1 transcription factor subunit)
- FAM161B (FAM161 centrosomal protein B)
- NPTN (neuroplastin)
- ARHGEF26 (Rho guanine nucleotide exchange factor 26)
- NAPB (NSF attachment protein beta)
- DMAC2L (distal membrane arm assembly component 2 like)
- PGM1 (phosphoglucomutase 1)
- BHLHE22 (basic helix-loop-helix family member e22)
- MAML2 (mastermind like transcriptional coactivator 2)
- SPATS2L (spermatogenesis associated serine rich 2 like)
- DCUN1D4 (defective in cullin neddylation 1 domain containing 4)
- TNPO1 (transportin 1)
- PLEKHA8 (pleckstrin homology domain containing A8)
- PUS3 (pseudouridine synthase 3)
- GABRG1 (gamma-aminobutyric acid type A receptor subunit gamma1)
- CGRRF1 (cell growth regulator with ring finger domain 1)
- GPC5 (glypican 5)
- PTGR2 (prostaglandin reductase 2)
- PFN2 (profilin 2)
- PRRG1 (proline rich and Gla domain 1)
- H2AZ2 (H2A.Z variant histone 2)
- ASXL2 (ASXL transcriptional regulator 2)
- IPPK (inositol-pentakisphosphate 2-kinase)
- SMAD1 (SMAD family member 1)
- NIPAL2 (NIPA like domain containing 2)
- PLA2G12A (phospholipase A2 group XIIA)
- ARMCX3 (armadillo repeat containing X-linked 3)
- TRIB2 (tribbles pseudokinase 2)
- SYTL2 (synaptotagmin like 2)
- FASTKD3 (FASTK mitochondrial RNA regulator 3)
- ADAT2 (adenosine deaminase tRNA specific 2)
- PRDM4 (PR/SET domain 4)
- SLC16A10 (solute carrier family 16 member 10)
- FRMD4B (FERM domain containing 4B)
- SFN (stratifin)
- SECISBP2 (SECIS binding protein 2)
- NAPG (NSF attachment protein gamma)
- AKAP6 (A-kinase anchoring protein 6)
- TNIP1 (TNFAIP3 interacting protein 1)
- RGS20 (regulator of G protein signaling 20)
- CTH (cystathionine gamma-lyase)
- NEUROD6 (neuronal differentiation 6)
- DCUN1D2 (defective in cullin neddylation 1 domain containing 2)
- UAP1 (UDP-N-acetylglucosamine pyrophosphorylase 1)
- CTDSP2 (CTD small phosphatase 2)
- NHSL1 (NHS like 1)
- USP39 (ubiquitin specific peptidase 39)
- TRIM33 (tripartite motif containing 33)
- KCTD21 (potassium channel tetramerization domain containing 21)
- TRIM27 (tripartite motif containing 27)
- LACTB (lactamase beta)
- INTU (inturned planar cell polarity protein)
- SPTY2D1 (SPT2 chromatin protein domain containing 1)
- UBXN4 (UBX domain protein 4)
- GADD45B (growth arrest and DNA damage inducible beta)

Gene set: PMC7393105-42003 2020 1124 MOESM6 ESM.xlsx-genes Down Adult MET Human AS-Gene Symbol MET
Study: PMC7393105
